microRNA set: NONHSAG018388
Species: Homo sapiens
Database: miEAA, NPInter mature

microRNAs (5):
hsa-miR-34c-5p, hsa-miR-449b-3p, hsa-miR-34a-3p, hsa-miR-296-3p, hsa-miR-449a
